positive regulation of epidermal growth factor receptor signaling pathway
Caenorhabditis elegans, Gene Ontology annotations

Any process that activates or increases the frequency, rate or extent of epidermal growth factor receptor signaling pathway activity.

Identifier: GO:0045742
Synonyms: positive regulation of EGF receptor signaling pathway; positive regulation of EGF receptor signalling pathway; positive regulation of EGFR signaling pathway; up regulation of epidermal growth factor receptor signaling pathway; up-regulation of epidermal growth factor receptor signaling pathway; upregulation of epidermal growth factor receptor signaling pathway
Parent terms: is a regulation of epidermal growth factor receptor signaling pathway; is a positive regulation of ERBB signaling pathway
Regulates: positively regulates epidermal growth factor receptor signaling pathway
Aspect: biological process
Evidence codes: IBA biological aspect of ancestor; IGI genetic interaction

Genes annotated directly (2):
- ptp-2 (Tyrosine-protein phosphatase non-receptor type ptp-2): involved in, IGI with let-23 PMID:9472025; IGI with let-60 PMID:9472025; IGI with sem-5 PMID:9472025
- W05B10.4 (Ras-associating domain-containing protein): involved in, IBA
